Organism: Homo sapiens
Source: Harmonizome dataset GeneRIF Biological Term Annotations
Set type: biological term
Association: gene-biological term associations from literature-supported statements describing functions of genes
Measurement: association by literature curation

Genes (84):
ACE ADCYAP1 ALK APOE AR ARX BBS4 BRAF CAMP CCL7 CD274 CD4 CDKN2A CFTR COL1A1 CPEB1 CRISP3 CXCL13 CXCL8 CXCL9 CXCR5 CYP1A1 CYP21A2 DMBT1 EBAG9
ESR1 FCGRT FKBP4 FOXF2 GAPDH GLI3 GSTM1 GSTT1 H19 HMGA2 HNF1B HOXA10 HOXA11 HOXA13 IGF1 IGFBP7 IL1B IL1RN IL22 IL6 INSL3 KISS1 KISS1R KIT KRAS
LEP LEPR LTF MBL2 MEIS1 MME MYOG NAT2 NECTIN1 OXTR PAX2 PAX8 PDCD1 PI3 PTGS2 PTPN3 S100A7 SHH SOX2 SRD5A1 SRY TAC3 TACR3 TBX3 TFE3
TLR2 TLR3 TLR4 TLR6 TP53 VEGFA VIP WT1 ZEB2

Gene set: genital
